# activation of protein kinase activity

Organism: Rattus norvegicus
Source: Gene Ontology annotations
Aspect: biological process
Evidence codes: IDA direct assay; ISS sequence or structural similarity

Any process that initiates the activity of an inactive protein kinase.

Genes annotated directly (2):
- Stk11 (serine/threonine kinase 11): involved in, ISS PMID:15731909
- Strada (STE20 related adaptor alpha): involved in, IDA PMID:14511394

Further genes annotated to more specific terms (9):
- Ppial4d (peptidylprolyl isomerase A (cyclophilin A)-like 4D)
- Ppia (peptidylprolyl isomerase A)
- Nrg1 (neuregulin 1)
- Adcy8 (adenylate cyclase 8)
- Fgf1 (fibroblast growth factor 1)
- Gas6 (growth arrest specific 6)
- Jak2 (Janus kinase 2)
- Lep (leptin)
- Mt3 (metallothionein 3)

Identifier: GO:0032147
Parent terms: is a positive regulation of protein kinase activity
Child terms with annotated genes: activation of protein kinase B activity (6); activation of protein kinase A activity (1); activation of Janus kinase activity (1); activation of protein kinase C activity (1)
